Organism: Homo sapiens
Source: miEAA, NPInter precursor

microRNAs (5):
hsa-mir-107, hsa-mir-191, hsa-mir-196a-2, hsa-mir-206, hsa-mir-98

microRNA set: GOLGA7
